Structure: ABaraapap
Species: Caenorhabditis elegans
Database: WormBase anatomy annotations
Description: embryonic cell
Identifier: WBbt:0006006
Parent terms: is a embryonic cell

Genes expressed here (8):
- hcp-3 (Histone H3-like centromeric protein hcp-3): uncertain, WBPaper00005281
- egl-18 (Putative transcription factor egl-18): WBPaper00004833
- ref-1 (Regulator of fusion ref-1): WBPaper00027000
- elt-6 (Transcription factor elt-6): WBPaper00004833
- pes-1 (Forkhead box protein pes-1): WBPaper00001926
- nhr-2 (Nuclear hormone receptor family member nhr-2): uncertain, WBPaper00002779
- hlh-2 (Helix-loop-helix protein hlh-2): WBPaper00002826
- pha-4 (Defective pharyngeal development protein 4): WBPaper00040986; WBPaper00031983

Genes expressed here: WBPaper00040986 (19):
- B0310.2 (C2H2-type domain-containing protein;Putative zinc finger protein B0310.2)
- C25D7.10 (TPT domain-containing protein)
- ceh-21 (Homeobox protein ceh-21)
- die-1 (C2H2-type domain-containing protein)
- egl-27 (Egg-laying defective protein 27;GATA-type domain-containing protein)
- eor-1 (C2H2-type domain-containing protein;Zinc finger protein)
- fkh-4 (Forkhead box protein fkh-4)
- hlh-3 (Helix-loop-helix protein 3)
- isw-1 (Chromatin-remodeling complex ATPase chain isw-1)
- lin-26 (Transcription factor lin-26)
- lsy-27 (Zinc finger protein lsy-27)
- madf-10 (MADF domain-containing protein)
- myrf-2 (Myelin regulatory factor homolog 2, N-terminal)
- nfyb-1 (Nuclear transcription factor Y subunit nfyb-1)
- pbrm-1 (Bromo domain-containing protein;HMG box domain-containing protein)
- saeg-2 (Suppressor of activated egl-4 protein 2)
- sdz-28 (BTB domain-containing protein)
- sup-37 (C2H2-type domain-containing protein)
- zip-8 (bZIP transcription factor 8)
